CCDC74A (Homo sapiens): relations recorded in curated interaction databases

CCDC74A interacts with ADRM1 (BioGRID) [PMID 33961781]; BTBD1 (BioGRID) [PMID 33961781]; CCDC74B (BioGRID) [PMID 33961781]; CEP19 (IntAct/BioGRID) [PMID 32296183]; CEP76 (BioGRID) [PMID 33961781]; KDM1A (IntAct/BioGRID) [PMID 23455924]; LIN54 (BioGRID) [PMID 33961781]; LIN9 (BioGRID) [PMID 33961781]; MAN2B2 (BioGRID) [PMID 33961781]; MTUS2 (IntAct) [PMID 31515488]; PSMB4 (BioGRID) [PMID 33961781]; PSMC1 (BioGRID) [PMID 33961781]; PSMC2 (BioGRID) [PMID 33961781]; PSMC3 (BioGRID) [PMID 33961781]; PSMC4 (BioGRID) [PMID 33961781]; PSMC5 (BioGRID) [PMID 33961781]; PSMC6 (BioGRID) [PMID 33961781]; PSMD1 (BioGRID) [PMID 33961781]; PSMD10 (BioGRID) [PMID 33961781]; PSMD11 (BioGRID) [PMID 33961781]; PSMD12 (BioGRID) [PMID 33961781]; PSMD13 (BioGRID) [PMID 33961781]; PSMD14 (BioGRID) [PMID 33961781]; PSMD3 (BioGRID) [PMID 33961781]; PSMD4 (BioGRID) [PMID 33961781].
CCDC74A interacts with PSMD6 (BioGRID) [PMID 33961781]; PSMD7 (BioGRID) [PMID 33961781]; PSMD8 (BioGRID) [PMID 33961781]; RGPD5 (BioGRID) [PMID 33961781]; RGPD6 (BioGRID) [PMID 33961781]; RGPD8 (BioGRID) [PMID 33961781]; SH2D1A (IntAct/BioGRID) [PMID 25814554]; THNSL1 (BioGRID) [PMID 33961781]; UBE3A (BioGRID) [PMID 33961781]; UCHL5 (BioGRID) [PMID 33961781]; ZNF655 (IntAct/BioGRID) [PMID 32296183].